Phenotype: Testicular atrophy
Species: Homo sapiens
Database: Human Phenotype Ontology gene annotations
Description: Wasting (atrophy) of the testicle (the male gonad) manifested by a decrease in size and potentially by a loss of fertility.
Identifier: HP:0000029
Synonyms: Testicular degeneration
Parent terms: is a Abnormal testis morphology

Genes with this phenotype in their diseases (16):
- ANOS1 (anosmin 1): hypogonadotropic hypogonadism 1 with or without anosmia (OMIM:308700)
- AR (androgen receptor): Kennedy disease (ORPHA:481, occasional); Kennedy disease (OMIM:313200)
- BMP2 (bone morphogenetic protein 2): hemochromatosis type 1 (OMIM:235200)
- BMP6 (bone morphogenetic protein 6): Symptomatic form of HFE-related hemochromatosis (ORPHA:465508, occasional)
- DMPK (DM1 protein kinase): myotonic dystrophy type 1 (OMIM:160900)
- FGD1 (FYVE, RhoGEF and PH domain containing 1): Aarskog-Scott syndrome, X-linked (OMIM:305400, 1/1)
- FSHB (follicle stimulating hormone subunit beta): Isolated follicle stimulating hormone deficiency (ORPHA:52901, frequent)
- HFE (homeostatic iron regulator): Symptomatic form of HFE-related hemochromatosis (ORPHA:465508, occasional); hemochromatosis type 1 (OMIM:235200)
- HPRT1 (hypoxanthine phosphoribosyltransferase 1): Lesch-Nyhan syndrome (OMIM:300322)
- NHP2 (NHP2 ribonucleoprotein): dyskeratosis congenita, autosomal recessive 2 (OMIM:613987, 1/2)
- PIGA (phosphatidylinositol glycan anchor biosynthesis class A): multiple congenital anomalies-hypotonia-seizures syndrome 2 (OMIM:300868, 1/1)
- POLG (DNA polymerase gamma, catalytic subunit): progressive external ophthalmoplegia with mitochondrial DNA deletions, autosomal dominant 1 (OMIM:157640)
- SMS (spermine synthase): X-linked intellectual disability, Snyder type (ORPHA:3063, occasional)
- TEX11 (testis expressed 11): spermatogenic failure, X-linked, 2 (OMIM:309120, 2/7)
- TP53 (tumor protein p53): bone marrow failure syndrome 5 (OMIM:618165, 1/2)
- WFS1 (wolframin ER transmembrane glycoprotein): Wolfram syndrome 1 (OMIM:222300)
